Gene list: group
Species: Homo sapiens
Database: Harmonizome dataset GeneRIF Biological Term Annotations
Set type: biological term
Association: gene-biological term associations from literature-supported statements describing functions of genes
Measurement: association by literature curation

Genes (1315):
A2M, A4GALT, ABCA10, ABCB1, ABCB6, ABCC1, ABCC2, ABCC4, ABCC8, ABCG1, ABCG2, ABHD6, ABO, ACADM, ACE, ACKR1, ACKR2, ACTA1, ACTB, ACTN3, ACVR2A, ACVRL1, ADA, ADAM10, ADAM12,
ADAMTS13, ADAMTS4, ADCYAP1, ADGRV1, ADH1B, ADIPOQ, ADIPOR1, ADIPOR2, ADORA1, ADORA2A, ADRA1A, ADRA1B, ADRB1, ADRB2, ADRB3, AEBP1, AFP, AGA, AGER, AGR2, AGT, AGTR1, AGTR2, AHSG, AICDA,
AKAP9, AKR1B10, AKR1C3, AKT1, ALB, ALDH2, ALDH3A1, ALPL, ALPP, AMBP, AMELX, AMY1A, ANG, ANGPT1, ANGPT2, ANGPTL6, ANKH, ANKRD54, ANXA10, ANXA5, ANXA6, AOC1, AOC3, APBA2, APC,
APEX1, APOA1, APOA5, APOB, APOBEC3F, APOBEC3G, APOC1, APOC3, APOE, APP, APTX, AQP1, AQP3, AR, ARF6, ARG1, ARHGDIA, ARID5B, ARMS2, ART4, ARTN, ASB9, ASH1L, ASPA, ASPG,
ATF1, ATF3, ATG16L1, ATP7A, ATP7B, ATXN10, ATXN3, AVEN, AZU1, B3GALNT1, B4GALNT2, BAALC, BACE2, BAX, BAZ2A, BCAM, BCAT2, BCHE, BCL2, BCL2A1, BCL3, BCL6, BCOR, BDKRB1, BDKRB2,
BDNF, BECN1, BEST1, BGN, BIRC5, BMAL1, BMI1, BMP2, BMP4, BMP7, BMPR1A, BOLL, BRAF, BRAP, BRCA1, BRCA2, BRCA3, BRD2, BRDT, BRIP1, BSCL2, BSG, BST2, C3, C4BPA,
C4BPB, C5, C9orf72, CA2, CA4, CABIN1, CACNA1C, CALCA, CALR, CAMK4, CAMP, CAPN10, CAPS, CARD11, CASP14, CASP3, CASP8, CASP9, CAT, CAV1, CBS, CBX4, CCK, CCL2, CCL26,
CCL5, CCN1, CCN2, CCN5, CCNB2, CCND1, CCNDBP1, CCNE1, CCR2, CCR5, CCR6, CD14, CD151, CD19, CD1A, CD1B, CD1C, CD1D, CD207, CD24, CD247, CD28, CD34, CD36, CD4,
CD40, CD40LG, CD44, CD46, CD55, CD63, CD68, CD74, CD79A, CD82, CD99, CDAN1, CDC42, CDH1, CDH5, CDK1, CDKN1A, CDKN1B, CDKN2A, CDKN2B, CDR2, CDX1, CDX2, CEACAM1, CEBPA,
CEBPB, CEBPD, CEBPE, CELA1, CERK, CES1, CES2, CETN2, CETP, CFB, CFH, CFI, CFTR, CHEK2, CHGA, CHI3L1, CHID1, CHIT1, CHRM2, CHRM3, CHRNA3, CHRNA4, CHRNA7, CILK1, CLC,
CLEC9A, CLU, CNR1, COL18A1, COL1A1, COL26A1, COL2A1, COL3A1, COL4A2, COL9A2, COMT, COX10, COX15, CPB2, CPSF3, CR1, CRADD, CREB1, CREBBP, CRH, CRHR1, CRP, CRYAA, CSF2, CSF2RA,
CSF3R, CSK, CST3, CST8, CST9L, CSTA, CTLA4, CTNNA1, CTNNB1, CTNNBIP1, CTNND1, CTRC, CTSB, CTSD, CTSK, CTSL, CTSS, CTSZ, CTTN, CUL3, CX3CL1, CXADR, CXCL12, CXCL13, CXCL16,
CXCL8, CXCR1, CXCR2, CXCR4, CYBA, CYBB, CYP11A1, CYP11B1, CYP17A1, CYP19A1, CYP1A1, CYP1A2, CYP1B1, CYP21A2, CYP27B1, CYP2B6, CYP2C19, CYP2C8, CYP2C9, CYP2D6, CYP2E1, CYP2J2, CYP3A4, CYP3A5, CYSLTR1,
DAPK1, DBET, DBH, DCDC2, DDC, DDR1, DDX3Y, DEFB4A, DEK, DGKG, DGKH, DHRS7, DISC1, DKK1, DLG1, DMD, DNAH11, DNMT1, DNMT3A, DNMT3B, DPP10, DPP4, DPYD, DRD1, DRD2,
DRD4, DSG3, DTNBP1, DUS2, DUSP23, DYNC2H1, DYNLL1, DYRK2, ECI1, EDN1, EDNRA, EDNRB, EGFR, EGR1, EIF5A2, ELAVL1, ELK1, ELN, EMP1, EMP3, ENG, ENHO, ENO2, ENPP2, ENTPD1,
EP300, EPCAM, EPHX1, EPO, ERAP2, ERBB2, ERBB3, ERCC1, ERCC2, ERCC4, ERCC5, ERCC6, ERCC8, ERG, ESR1, ESR2, ETV4, ETV6, EWSR1, EXTL2, EZH2, F10, F11R, F2, F3,
F5, F8, FAAH, FAAP20, FABP2, FABP4, FAF1, FAIM, FAM13A, FANCA, FANCB, FANCD2, FANCI, FANCL, FAS, FASLG, FBXO44, FBXW7, FCAR, FCGR2A, FCGR2B, FCGR3A, FCGR3B, FCN1, FEN1,
FGB, FGF1, FGF10, FGF2, FGF7, FGFR2, FGFR3, FIBCD1, FKBP4, FLG, FLOT1, FLT1, FLT3, FMO3, FMR1, FN1, FN3K, FOLH1, FOXA1, FOXA2, FOXP2, FOXP3, FPR2, FSHMD1A, FSHR,
FTO, FUCA1, FUT2, FZD4, G6PC2, G6PD, GABRB3, GABRG2, GAD1, GAD2, GADD45B, GANC, GARS1, GATA1, GATA3, GATA4, GCG, GCH1, GCK, GCNT2, GDF5, GDNF, GFAP, GGCX, GGT1,
GH1, GHR, GHRL, GIMAP2, GIP, GJA1, GJA3, GJB2, GJB6, GLB1, GLI1, GLI2, GLI3, GLIPR1, GLO1, GNAS, GNB3, GNL3L, GNMT, GOLM1, GOPC, GPAA1, GPD1, GPER1, GPX1,
GRB2, GRB7, GRIA2, GRK5, GRM1, GRM2, GRM3, GRM5, GRN, GSK3B, GSKIP, GSN, GSPT1, GSTA1, GSTA4, GSTK1, GSTM1, GSTM3, GSTO1, GSTP1, GSTT1, GTF2H4, GUCA1B, GUCA2B, GUCY2D,
GYPA, GYPC, H19, HAMP, HASPIN, HAVCR1, HAVCR2, HBA1, HBB, HDAC4, HDAC6, HDC, HDGF, HEXA, HFE, HGF, HIF1A, HIPK2, HLA-A, HLA-B, HLA-C, HLA-DPB1, HLA-DQA1, HLA-DQB1, HLA-DRB1,
HLA-DRB5, HLA-E, HLA-G, HMG20B, HMGA1, HMGA2, HMGB1, HMGCL, HMGN1, HMGN5, HMGXB4, HMOX1, HNF1A, HNF4A, HOMER1, HOTAIR, HOXA10, HOXA11, HOXB9, HP, HRAS, HSD11B1, HSD11B2, HSD3B1, HSP90AA1,
HSP90AB1, HSP90B1, HSPA1A, HSPA4, HSPB1, HTR1A, HTR2A, HTR6, HTR7, HTRA1, HTRA2, HUS1, ICAM1, ICAM4, ICOS, ID1, ID2, ID3, IDH1, IDUA, IFIH1, IFIT1, IFN1@, IFNA2, IFNG,
IFT57, IGF1, IGF1R, IGF2, IGF2BP3, IGFBP3, IGH, IGHMBP2, IKBKG, IKZF1, IL10, IL12B, IL15, IL16, IL17A, IL17F, IL17RA, IL18, IL1A, IL1B, IL1R2, IL1RN, IL2, IL20, IL21,
IL21R, IL23A, IL23R, IL27, IL2RA, IL32, IL33, IL4, IL5, IL6, IL6R, IL6ST, IMMTP1, IMPG1, INHA, INHBA, INHBB, INHBC, INS, INSIG1, INSR, IRF6, IRS1, IRS2, ISG20,
ISL1, ITGA1, ITGA2B, ITGAV, ITGB1, ITGB3, ITIH3, ITIH4, ITPA, IVD, JAK2, JAK3, KARS1, KAT8, KCNJ11, KCNJ5, KDM5B, KDM6B, KDR, KEL, KHSRP, KIAA1549, KIF17, KIR2DL2, KIR2DL3,
KIR2DL4, KIR2DL5A, KIR2DS1, KIR2DS2, KIR2DS3, KIR2DS4, KIR2DS5, KIR3DL1, KIR3DS1, KISS1, KISS1R, KIT, KITLG, KL, KLF1, KLF6, KLK3, KLK7, KLRK1, KMT2A, KMT2C, KMT2D, KNG1, KRAS, KRT18,
KRT19, L3MBTL1, LAMA2, LAMA5, LCN1, LCN2, LCT, LDLR, LEP, LEPR, LGALS13, LGALS4, LGALS8, LGALSL, LGI4, LILRB1, LILRB2, LINGO1, LIPC, LIPG, LMNA, LPA, LPIN1, LPL, LRRK2,
LTA, MAD2L2, MAFA, MAGEA10, MAK, MAML2, MAOA, MAP2, MAPK1, MAPK4, MAPK8, MAPKAPK5, MAPT, MATR3, MB, MBD1, MBL2, MC4R, MCL1, MDM2, MDM4, MECP2, MEF2A, MEFV, MGMT,
MICA, MICAL1, MICB, MIF, MIR107, MIR155, MIR15A, MIR200C, MIR205, MIR206, MIR208A, MIR21, MIR210, MIR218-1, MIR2861, MIR33A, MIR342, MIR34A, MIR371A, MIR451A, MIR503, MIRLET7A1, MIRLET7B, MITF, MKI67,
MLANA, MLH1, MLLT3, MLN, MMAA, MMAB, MMACHC, MMP1, MMP14, MMP2, MMP7, MMP8, MMP9, MMUT, MOCS3, MOK, MPG, MPO, MRC1, MRE11, MSH2, MSI1, MSLN, MSX1, MTHFR,
MTNR1B, MTRR, MTTP, MUC1, MUC2, MUC3A, MUC4, MUC5AC, MUC5B, MUC6, MYC, MYCN, MYO9B, NAMPT, NANOS1, NAT1, NAT2, NCF1, NCK1, NCOA6, NCS1, NDUFA1, NECTIN4, NEFL, NEIL1,
NEWENTRY, NF1, NF2, NFAT5, NFE2L1, NFE2L2, NFKB1, NFKBIA, NGB, NGF, NGFR, NIPBL, NKX2-1, NLRP3, NLRP4, NME1, NMI, NMRAL1, NMT1, NOD1, NOD2, NOS1, NOS2, NOS3, NOTCH1,
NOTCH3, NOX1, NOX5, NPC2, NPHS2, NPM1, NPPB, NPY, NQO1, NQO2, NR0B1, NR3C1, NR5A2, NRG1, NRTN, NSD1, NTF3, NTRK1, NTS, NUP98, OCA2, ODC1, OGG1, OGT, OPA1,
OPHN1, OPRK1, OPTN, OR1D2, OR1G1, P2RX4, P2RY1, P2RY12, PACSIN1, PAEP, PAH, PAK1, PAK2, PAK3, PAK4, PAK5, PARK7, PAX4, PAX8, PBX3, PCA3, PCBP1, PCK1, PCNA, PDCD1,
PDCD10, PDCD6, PDE12, PDE4D, PDGFB, PDGFD, PDGFRA, PDIA2, PDP1, PDP2, PDPN, PDYN, PECAM1, PEG10, PEMT, PEPD, PER2, PER3, PEX1, PEX14, PEX6, PGF, PGK1, PGR, PHEX,
PHF1, PHOX2B, PIAS2, PIK3CA, PIM1, PIP4K2A, PIWIL2, PKP2, PLA2G10, PLA2G1B, PLA2G2A, PLA2G2D, PLA2G3, PLA2G4A, PLA2G5, PLA2G6, PLA2G7, PLA2R1, PLAC1, PLAG1, PLAT, PLAU, PLAUR, PLG, PLN,
PLPP1, PLTP, PLXNB1, PMP22, PNKD, PNPLA3, POLI, POLL, POLR2E, POMC, PON1, PON2, POU2F1, POU5F1, PPARA, PPARD, PPARG, PPP1R12A, PPP1R1B, PPP2R2B, PPP3CA, PPP4C, PRCP, PRDM1, PRF1,
PRKN, PRNP, PROC, PROM1, PROS1, PRPH2, PRPS1, PRSS1, PSMB10, PSPN, PTEN, PTGDS, PTGER2, PTGS2, PTH, PTK2, PTK2B, PTPN22, PTPRG, PTPRN, PTPRZ1, PTTG1, PTX3, PUM1, PXN,
PYCR1, PYDC1, PYGM, PYY, RAB23, RAB5A, RAB6C, RAB7A, RAB9A, RAC1, RAD21, RAD23B, RAD51, RAD52, RAF1, RAI1, RARRES2, RASSF5, RB1, RBP4, RDH13, REG3A, REN, RETN, REV1,
REV3L, RFX5, RHAG, RHD, RHEB, RHOD, RIGI, RIOX1, RNASE3, RNASEL, RNF2, RNF8, RNPEP, ROBO1, ROBO2, RORA, RPA1, RPL10, RPL13A, RPL7A, RPS4Y1, RPS6KA5, RPS7, RREB1, RS1,
RSKR, RTN4, RUNX1, S100A11, S100A2, S100A9, S100B, SAA1, SCGB2A2, SCN1A, SCN2A, SCN5A, SCN9A, SCNN1A, SCRN1, SCT, SDHB, SELE, SELP, SEPTIN2, SEPTIN3, SEPTIN6, SEPTIN7, SEPTIN9, SERPINA1,
SERPINA12, SERPINB5, SERPINC1, SERPINE1, SERPINE2, SERPINF1, SERPING1, SET, SETD7, SF1, SFTPB, SFTPD, SGSH, SHARPIN, SHC1, SHH, SHOX, SIGLEC14, SIGLEC5, SIGLEC9, SIGMAR1, SIRT1, SIRT6, SIRT7, SKP1,
SLBP, SLC14A1, SLC1A2, SLC1A3, SLC22A17, SLC25A27, SLC26A3, SLC26A4, SLC35D1, SLC45A2, SLC4A1, SLC5A2, SLC5A5, SLC6A3, SLC6A4, SLC9A1, SLCO1B1, SLPI, SMAD4, SMC2, SMO, SMPD1, SMTN, SNAP25, SNCA,
SNCB, SOCS3, SOD1, SOD2, SOD3, SORD, SOX10, SOX18, SOX2, SPAST, SPATA17, SPINK1, SPN, SPOP, SPP1, SPRY4, SQSTM1, SRC, SRD5A2, SREBF1, SREBF2, SRR, SRY, SSC4D, SST,
SSTR1, SSTR2, ST3GAL6, STAT1, STAT2, STAT3, STAT5A, STAT5B, STH, STK11, STK26, STK3, STK33, STKLD1, STX11, STX1A, STXBP1, SULT1A1, SUZ12, SYN3, SYT5, TAC1, TACR1, TAF1, TAP1,
TAP2, TARDBP, TBP, TBX21, TCF7L2, TDG, TDP1, TERT, TF, TFAP2A, TFF1, TFF2, TFF3, TFPI, TG, TGFA, TGFB1, TGFB2, TGFB3, TGFBR1, TGFBR2, TGFBR3, THBD, THBS2, TIAM1,
TIMD4, TIMP1, TIMP2, TJP1, TLN2, TLR2, TLR4, TLR8, TLR9, TLX3, TMEM127, TMPO, TNF, TNFAIP3, TNFRSF10A, TNFRSF10D, TNFRSF11A, TNFRSF11B, TNFRSF13B, TNFRSF18, TNFRSF1A, TNFRSF25, TNFRSF4, TNFRSF9, TNFSF11,
TNFSF12, TNFSF13B, TNFSF4, TNNI1, TNS1, TNS2, TNS3, TNS4, TOP1, TOR1A, TP53, TP73, TPH1, TPH2, TPM2, TPM3, TPMT, TPO, TRAF1, TRB, TREM1, TRIM29, TRPM7, TRPV1, TRPV3,
TSHR, TSLP, TSN, TSPO, TTN, TTR, TUBB, TUBB3, TUT1, TWIST1, TXN, TXNIP, TYMP, TYMS, TYR, UBE2W, UBTF, UCP2, UCP3, UGT1A1, UGT2B15, UHRF2, UMOD, UNC13D, UPK3A,
USB1, VASP, VCAM1, VCAN, VCP, VCX3A, VDAC1, VDR, VEGFA, VEGFC, VIM, VKORC1, VLDLR, VPREB1, VSNL1, VWF, WASHC4, WFDC2, WHRN, WIF1, WNK4, WNT3A, WRAP53, WT1, WWOX,
XIAP, XIST, XPA, XPC, XPO1, XRCC1, XRCC3, XRCC6, YAP1, YWHAE, YWHAZ, YY1, ZAP70, ZBTB16, ZNF407
